Disease: endocardial fibroelastosis
Species: Homo sapiens
Database: Rat Genome Database disease ontology annotations
Description: An endocardium disease that is characterized by a thickening of the inmost lining of the heart chambers due to an increase in the amount of supporting connective tissue and elastic fibers.
Identifier: DOID:12929
Synonyms: elastomyofibrosis; endocardial fibroelastoses; endomyocardial fibroelastosis
Parent terms: is a cardiomyopathy; is a endocardium disease
Child terms with annotated genes: Isolated Noncompaction of the Ventricular Myocardium (48)
Evidence codes: IAGP association of genotype and phenotype

Genes annotated directly (1):
- TAFAZZIN (tafazzin, phospholipid-lysophospholipid transacylase): IAGP from ClinVar PMID:25741868; IAGP from ClinVar PMID:28492532

Further genes annotated to more specific terms (47):
- ACTN2 (actinin alpha 2)
- AFG2A (AAA ATPase AFG2A)
- ALPK3 (alpha kinase 3)
- ANKRD1 (ankyrin repeat domain 1)
- CBL (Cbl proto-oncogene)
- CHD4 (chromodomain helicase DNA binding protein 4)
- CTNNA3 (catenin alpha 3)
- DES (desmin)
- DMD (dystrophin)
- DSC2 (desmocollin 2)
- DSG2 (desmoglein 2)
- DSP (desmoplakin)
- EYA4 (EYA transcriptional coactivator and phosphatase 4)
- HCN4 (hyperpolarization activated cyclic nucleotide gated potassium channel 4)
- JPH2 (junctophilin 2)
- JUP (junction plakoglobin)
- LAMA4 (laminin subunit alpha 4)
- LAMP2 (lysosome associated membrane protein 2)
- LDB3 (LIM domain binding 3)
- LMNA (lamin A/C)
- MIB1 (MIB E3 ubiquitin protein ligase 1)
- MIPEP (mitochondrial intermediate peptidase)
- MYBPC3 (myosin binding protein C3)
- MYH6 (myosin heavy chain 6)
- MYH7 (myosin heavy chain 7)
- MYH7B (myosin heavy chain 7B)
- MYLK2 (myosin light chain kinase 2)
- NEXN (nexilin F-actin binding protein)
- NR2C2 (nuclear receptor subfamily 2 group C member 2)
- PDGFRB (platelet derived growth factor receptor beta)
- PKP2 (plakophilin 2)
- PRDM16 (PR/SET domain 16)
- RAF1 (Raf-1 proto-oncogene, serine/threonine kinase)
- RBM20 (RNA binding motif protein 20)
- RYR2 (ryanodine receptor 2)
- SCN5A (sodium voltage-gated channel alpha subunit 5)
- SLC39A8 (solute carrier family 39 member 8)
- TAB2 (TGF-beta activated kinase 1 (MAP3K7) binding protein 2)
- TBX19 (T-box transcription factor 19)
- TBX20 (T-box transcription factor 20)
- TMEM43 (transmembrane protein 43)
- TNNC1 (troponin C1, slow skeletal and cardiac type)
- TNNT2 (troponin T2, cardiac type)
- TPM1 (tropomyosin 1)
- TTN (titin)
- VCL (vinculin)
- YWHAE (tyrosine 3-monooxygenase/tryptophan 5-monooxygenase activation protein epsilon)
